# 20 genes associated with hereditary insensitivity to pain, from Table 1 of Lotsch et al. (2017)

Organism: Homo sapiens
Source: Enrichr library Enrichr Users Contributed Lists 2020
Set type: gene lists contributed by users
Resource: https://maayanlab.cloud/Enrichr

Genes (17):
MPV17, DNM1L, ATL3, KIF1A, SCN11A, PRDM12, ATL1, LIFR, RAB7A, SPTLC1, NTRK1, NGF, SPTLC2, EBF3, SCN9A, TTR, WNK1
